# Apocrine_gland

Organism: Homo sapiens
Source: Enrichr library Jensen TISSUES
Set type: genes or proteins expressed in a tissue or cell type
Resource: http://tissues.jensenlab.org/

Genes (13):
HSA-MIR-31-3P, RBM19, KRT8, APOD, DCD, S100A7, PIP, DEFB4B, CEACAM5, KRT15, ABCC11, LYZ, KRT7
